Organism: Homo sapiens
Source: Harmonizome dataset GeneSigDB Published Gene Signatures
Set type: PubMedID
Association: gene-PubMedID associations by PubMedID of publication reporting gene signature
Measurement: association by data aggregation

Genes (26):
- AGO2 (argonaute RISC catalytic component 2)
- ARID1B (AT-rich interaction domain 1B)
- CAMK2B (calcium/calmodulin dependent protein kinase II beta)
- CD300LB (CD300 molecule like family member b)
- CLIC5 (CLIC family member 5)
- COL11A2 (collagen type XI alpha 2 chain)
- CXCR1 (C-X-C motif chemokine receptor 1)
- CYRIB (CYFIP related Rac1 interactor B)
- EPPK1 (epiplakin 1)
- FBXL18 (F-box and leucine rich repeat protein 18)
- FBXO21 (F-box protein 21)
- GRK2 (G protein-coupled receptor kinase 2)
- KLK3 (kallikrein related peptidase 3)
- NFYA (nuclear transcription factor Y subunit alpha)
- NOTCH2 (notch receptor 2)
- PCNX1 (pecanex 1)
- PNPLA2 (patatin like domain 2, triacylglycerol lipase)
- PSORS1C2 (psoriasis susceptibility 1 candidate 2)
- RAD51B (RAD51 paralog B)
- RBM15 (RNA binding motif protein 15)
- ST3GAL3 (ST3 beta-galactoside alpha-2,3-sialyltransferase 3)
- TAS2R14 (taste 2 receptor member 14)
- TPRXL (tetrapeptide repeat homeobox like (pseudogene))
- UGGT1 (UDP-glucose glycoprotein glucosyltransferase 1)
- WWOX (WW domain containing oxidoreductase)
- ZFP41 (ZFP41 zinc finger protein)

Gene set: 19190339-Table1a
Study: PMID:19190339
Link: http://genesigdb.org/genesigdb/signaturedetail.jsp?signatureId=19190339-Table1a
